apoptotic process involved in morphogenesis (GO:0060561)
Drosophila melanogaster, FlyEnrichr library GO Biological Process GeneRIF

Set type: genes linked to the term through PubMed papers that mention both

Genes (19):
- zfh2 (Zn finger homeodomain 2)
- RpL8 (Ribosomal protein L8)
- kirre (kin of irre)
- Drice (Death related ICE-like caspase)
- Dronc (Death regulator Nedd2-like caspase)
- pain (painless)
- egr (eiger)
- Fst (Frost)
- Dcp-1 (Death caspase-1)
- eya (eyes absent)
- mof (males absent on the first)
- schlank (schlank)
- pzg (putzig)
- Capa (Capability)
- rst (roughest)
- Dh44 (Diuretic hormone 44)
- Diap1 (Death-associated inhibitor of apoptosis 1)
- Strica (Ser/Thr-rich caspase)
- Myc (Myc)
